GO term: D-arabinono-1,4-lactone oxidase activity
Species: Rattus norvegicus
Database: Gene Ontology annotations
Description: Catalysis of the reaction: D-arabinono-1,4-lactone + O2 = dehydro-D-arabinono-1,4-lactone + H2O2 + H+.
Identifier: GO:0003885
Parent terms: is a oxidoreductase activity, acting on the CH-OH group of donors, oxygen as acceptor
Aspect: molecular function
Evidence codes: IEA electronic annotation

Genes annotated directly (1):
- Gulo (gulonolactone (L-) oxidase): enables, IEA
